# MP_ATHETOTIC_WALKING_MOVEMENTS

Organism: Mus musculus
Source: MSigDB 2026.2.Mm, Mammalian Phenotype Ontology

characterized by slow, writhing involuntary movements of flexion, extension, pronation and supination of the paws and toes

Members (5):
- Araf (Araf proto-oncogene, serine/threonine kinase)
- Dst (dystonin)
- Grid2 (glutamate receptor, ionotropic, delta 2)
- Ntf3 (neurotrophin 3)
- Ntrk3 (neurotrophic tyrosine kinase, receptor, type 3)

Exact source: MP:0001527
